TG(20:1(11Z)/22:5(7Z,10Z,13Z,16Z,19Z)/20:3n6)
Homo sapiens, Harmonizome dataset HMDB Metabolites of Enzymes

Link: http://www.hmdb.ca/metabolites/HMDB50820
Set type: metabolite
Association: protein-metabolite associations by manual literature curation
Measurement: association by literature curation

Genes (34):
- PNPLA3 (patatin like domain 3, 1-acylglycerol-3-phosphate O-acyltransferase)
- LIPC (lipase C, hepatic type)
- APOC3 (apolipoprotein C3)
- APOA4 (apolipoprotein A4)
- DGAT1 (diacylglycerol O-acyltransferase 1)
- CEL (carboxyl ester lipase)
- MGLL (monoglyceride lipase)
- CPT1A (carnitine palmitoyltransferase 1A)
- APOA1 (apolipoprotein A1)
- LIPE (lipase E, hormone sensitive type)
- APOE (apolipoprotein E)
- CPT2 (carnitine palmitoyltransferase 2)
- APOB (apolipoprotein B)
- PNLIP (pancreatic lipase)
- PNLIPRP2 (pancreatic lipase related protein 2 (gene/pseudogene))
- APOA5 (apolipoprotein A5)
- MTTP (microsomal triglyceride transfer protein)
- P4HB (prolyl 4-hydroxylase subunit beta)
- MOGAT3 (monoacylglycerol O-acyltransferase 3)
- CES1 (carboxylesterase 1)
- DGAT2 (diacylglycerol O-acyltransferase 2)
- PLB1 (phospholipase B1)
- CETP (cholesteryl ester transfer protein)
- LPL (lipoprotein lipase)
- CPT1B (carnitine palmitoyltransferase 1B)
- LIPF (lipase F, gastric type)
- PNPLA4 (patatin like domain 4, phospholipase and triacylglycerol lipase)
- MOGAT2 (monoacylglycerol O-acyltransferase 2)
- LIPG (lipase G, endothelial type)
- LIPA (lipase A, lysosomal acid type)
- PNLIPRP1 (pancreatic lipase related protein 1)
- CD36 (CD36 molecule (CD36 blood group))
- MOGAT1 (monoacylglycerol O-acyltransferase 1)
- SLC27A1 (solute carrier family 27 member 1)
